clathrin coat assembly involved in endocytosis
Mus musculus, Gene Ontology annotations

The process that results in the assembly of clathrin triskelia into a clathrin cage during endocytosis. Clathrin is recruited to the plasma membrane via interaction with scaffolding proteins that bridge between clathtin and cell surface receptors. Clathrin coat formation is concomittant with coated pit formation leading to endocytic vesicle formation.

Identifier: GO:0099049
Parent terms: is a clathrin coat assembly; part of clathrin-dependent endocytosis
Aspect: biological process
Evidence codes: IMP mutant phenotype

Genes annotated directly (1):
- Dnm1 (dynamin 1): involved in, IMP PMID:35220002
